GO term: regulation of nitric-oxide synthase activity
Species: Macaca mulatta
Database: Gene Ontology annotations
Description: Any process that modulates the activity of the enzyme nitric-oxide synthase.
Identifier: GO:0050999
Synonyms: nitric-oxide synthase regulator; NOS regulator; regulation of NOS activity
Parent terms: is a regulation of oxidoreductase activity
Child terms with annotated genes: positive regulation of nitric-oxide synthase activity (1)
Aspect: biological process
Evidence codes: ISS sequence or structural similarity

Genes annotated directly (1):
- LEP (leptin): involved in, ISS

Further genes annotated to more specific terms (1):
- ESR1 (estrogen receptor 1)
